motor neuron axon guidance (GO:0008045)
Caenorhabditis elegans, WormEnrichr library GO Biological Process 2018

Set type: genes annotated to a Gene Ontology biological process

Genes (19):
bug-1 ced-10 clec-38 ddr-1 mig-2 plx-1 ptp-3 rac-2 rack-1 rig-6 spon-1 ten-1 unc-129 unc-34 unc-40 unc-5 unc-53 unc-6 wve-1
